Organism: Caenorhabditis elegans
Source: WormBase anatomy annotations

Genes expressed here (4):
- egl-18 (Putative transcription factor egl-18): WBPaper00004833
- elt-6 (Transcription factor elt-6): WBPaper00004833
- hlh-1 (Myoblast determination protein 1 homolog): WBPaper00001358
- rbm-26 (C3H1-type domain-containing protein;RRM domain-containing protein): WBPaper00040986

Structure: MSppppap
Embryonic cell of pedigree MSppppap.
Identifier: WBbt:0006659
Parent terms: is a body wall muscle cell from MS lineage; is a embryonic cell; is a DLR muscle
